# ST-5732

Organism: Homo sapiens
Source: Probes & Drugs

Targets (10):
- HDAC6 (histone deacetylase 6): biochemical pActivity 7.7
- HDAC2 (histone deacetylase 2): biochemical pActivity 6.23
- HDAC7 (histone deacetylase 7): biochemical pActivity 6.66
- HDAC8 (histone deacetylase 8): biochemical pActivity 6.22
- HDAC9 (histone deacetylase 9): biochemical pActivity 6.82
- HDAC3 (histone deacetylase 3): biochemical pActivity 7.75
- HDAC1 (histone deacetylase 1): biochemical pActivity 6.85
- HDAC5 (histone deacetylase 5): biochemical pActivity 6.85
- HDAC10 (histone deacetylase 10): biochemical pActivity 6.6
- HDAC4 (histone deacetylase 4): biochemical pActivity 6.66
